# Myopathies, Nemaline

Organism: Homo sapiens
Source: Harmonizome dataset DisGeNET Gene-Disease Associations
Set type: disease
Association: gene-disease associations curated from genetic association studies
Measurement: genetic association by data aggregation from genome-wide association and other genetic association studies

Genes (46):
ACHE, ACTA1, ACTA2, ACTB, ACTC1, ACTN1, B3GNT1, C16orf82, CFL2, CHKB, CUL3, DES, EIF3K, EMD, FKRP, FKTN, GJB6, HK1, ITGA7, KBTBD13, KLHL40, KLHL41, KLHL9, LARGE1, LMNA,
LMOD3, MCOLN1, MSTN, MYH7, MYO18B, MYOT, MYPN, NEB, NEFL, NRAP, POMGNT1, POMT1, RIF1, RYR1, SRPK3, TNNT1, TNNT3, TPM1, TPM2, TPM3, UCP3

Link: https://www.disgenet.org/browser/0/1/0/C0206157
